Organism: Mus musculus
Source: Mouse Genome Informatics, Mammalian Phenotype annotations of single-gene genotypes

Genes whose perturbation gives this phenotype (2):
- Cilk1 (ciliogenesis associated kinase 1): Cilk1<tm1.1Zfu>/Cilk1<tm1.1Zfu> PMID:29098359
- Vangl2 (VANGL planar cell polarity 2): Vangl2<Lp>/Vangl2<Lp> PMID:11440971

Phenotype: abnormal cervical flexure morphology
any structural anomaly in the ventrally concave flexure of the embryonic brain occurring at the junction of hindbrain and spinal cord
Identifier: MP:0010744
Parent terms: is a abnormal brain development
